Relations of Homo sapiens PRDX3 in MSigDB transcription factor motif sets, through Pathway Commons

PRDX3 has its expression controlled by CEBPA; CEBPB.